Gene list: eras
Organism: Homo sapiens
Source: Harmonizome dataset GeneRIF Biological Term Annotations
Set type: biological term
Association: gene-biological term associations from literature-supported statements describing functions of genes
Measurement: association by literature curation
ES cell expressed Ras. This gene encodes a constitutively active member of the small GTPase Ras protein family. The encoded protein activates the phosphatidylinositol 3-kinase signal transduction pathway in undifferentiated stem cells, but is not expressed in differentiated cells. This gene may be involved in cancer and chemotherapy resistance. [provided by RefSeq, Dec 2012] (NCBI Entrez Gene Database, 3266)

Genes (3):
CDK20, ERAS, LHX1
